Organism: Mus musculus
Source: MSigDB 2026.2.Mm, Mammalian Phenotype Ontology

Members (6):
Disp1, Hhex, Pcsk6, Pgap1, Smo, Twsg1

Gene list: MP_FUSED_FIRST_PHARYNGEAL_ARCH
the first arch fails to fully divide along the midline
Exact source: MP:0010335
